Oxymycterus iheringi: curated Gene Ontology annotations
Source: UniProt-GOA
Evidence codes: ISS sequence or structural similarity

mitochondrial inner membrane (cellular component, GO:0005743)
- MT-CYB (Cytochrome b): located in, ISS
